# delayed onset of primary cell septum biogenesis

Organism: Schizosaccharomyces pombe
Source: PomBase single-locus phenotype annotations

A cellular process phenotype observed in the vegetative growth phase of the life cycle in which primary cell septum biogenesis begins later than normal.

Genes whose perturbation gives this phenotype (7):
- bgs1 (primary septum and spore wall linear 1,3-beta-glucan synthase catalytic subunit Bgs1): cps1-191 (unknown, Not assayed or wild type, microscopy) PMID:29813053
- cdc10 (DNA-binding transcription factor, MBF transcription factor complex subunit Cdc10): cdc10-129 (amino_acid_mutation, Not assayed or wild type, microscopy) PMID:29813053
- cdc15 (F-BAR domain protein Cdc15): cdc15-gc1 (fusion_or_chimera, Not assayed or wild type, microscopy) PMID:29813053
- cdc25 (protein tyrosine phosphatase Cdc25): cdc25-22 (amino_acid_mutation, Not assayed or wild type, microscopy) PMID:29813053
- etd1 (Spg1-binding protein Etd1): etd1+ (wild_type, Knockdown, microscopy) PMID:29813053
- myp2 (Myo3-like myosin II heavy chain myp2): myp2delta (deletion, microscopy) PMID:29813053
- sid2 (serine/threonine protein kinase (NDR family) Sid2): sid2-250 (amino_acid_mutation, Not assayed or wild type, microscopy) PMID:29813053

Identifier: FYPO:0006831
Synonyms: delayed onset of primary cell septum biogenesis during vegetative growth; delayed onset of primary cell septum formation; delayed onset of primary septum biogenesis; delayed primary cell septum biogenesis
Parent terms: is a abnormal primary cell septum biogenesis
